hsa-miR-1247-5p
Homo sapiens, DIANA-TarBase v9

Targets supported by HITS-CLIP (19):
ASB8, CHD7, DPYSL2, DTL, ENSG00000286001, FABP3, GPR158, KIF3A, KMT2E, PLEKHH1, PPAT, SCYL2, SDK1, SLC4A11, SMARCA5, SNCA, TPTEP2-CSNK1E, UBE2H, VPS26B

Targets supported by HITS-CLIP, PAR-CLIP, sRNA-Seq (1):
MCL1

Targets supported by HITS-CLIP, sRNA-Seq (8):
- HNRNPL (heterogeneous nuclear ribonucleoprotein L)
- BEX3 (brain expressed X-linked 3)
- HSP90AB1 (heat shock protein 90 alpha family class B member 1)
- DNAJA3 (DnaJ heat shock protein family (Hsp40) member A3)
- IQGAP1 (IQ motif containing GTPase activating protein 1)
- AHCYL1 (adenosylhomocysteinase like 1)
- CSNK1E (casein kinase 1 epsilon)
- SDHA (succinate dehydrogenase complex flavoprotein subunit A)

Targets supported by PAR-CLIP (8):
SNIP1 THBS1 GSTP1 GXYLT1 RPS6KA5 ZC3H13 COL6A1 EVA1B

Targets supported by PAR-CLIP, sRNA-Seq (12):
ACTN1, CDC34, DCAF8, DNASE2, HUWE1, LDHA, LUC7L3, MCM7, PNN, SHC1, VHL, YY1

Targets supported by qCLASH (1):
RPLP1
